Organism: Mus musculus
Source: MSigDB 2026.2.Mm, GO cellular component

Members (16):
- Actb (actin, beta)
- Actl6b (actin-like 6B)
- Arid1a (AT-rich interaction domain 1A)
- Arid1b (AT-rich interaction domain 1B)
- Dpf1 (double PHD fingers 1)
- Dpf3 (double PHD fingers 3)
- Smarca2 (SWI/SNF related BAF chromatin remodeling complex subunit ATPase 2)
- Smarca4 (SWI/SNF related, matrix associated, actin dependent regulator of chromatin, subfamily a, member 4)
- Smarcb1 (SWI/SNF related BAF chromatin remodeling complex subunit B1)
- Smarcc1 (SWI/SNF related BAF chromatin remodeling complex subunit C1)
- Smarcc2 (SWI/SNF related BAF chromatin remodeling complex subunit C2)
- Smarcd1 (SWI/SNF related BAF chromatin remodeling complex subunit D1)
- Smarcd2 (SWI/SNF related BAF chromatin remodeling complex subunit D2)
- Smarcd3 (SWI/SNF related BAF chromatin remodeling complex subunit D3)
- Smarce1 (SWI/SNF related BAF chromatin remodeling complex subunit E1)
- Ss18l1 (SS18, nBAF chromatin remodeling complex subunit like 1)

Gene set: GOCC_NBAF_COMPLEX
nBAF complex
Exact source: GO:0071565
